positive regulation of fatty acid oxidation
Danio rerio, Gene Ontology annotations

Any process that activates or increases the frequency, rate or extent of fatty acid oxidation.

Identifier: GO:0046321
Synonyms: up regulation of fatty acid oxidation; up-regulation of fatty acid oxidation; upregulation of fatty acid oxidation
Parent terms: is a positive regulation of fatty acid metabolic process; is a regulation of fatty acid oxidation
Regulates: positively regulates fatty acid oxidation
Aspect: biological process
Evidence codes: IBA biological aspect of ancestor

Genes annotated directly (1):
- si:dkey-229b18.3 (si:dkey-229b18.3): involved in, IBA
